# TROPICAMIDE

Organism: Homo sapiens
Source: DGIdb

Targets (9):
- CHRM3 (cholinergic receptor muscarinic 3): inhibitor; ChEMBL, GuideToPharmacology
- KCNN2 (potassium calcium-activated channel subfamily N member 2): blocker; GuideToPharmacology
- ZACN (zinc activated ion channel): inhibitor; GuideToPharmacology
- CHRNA2 (cholinergic receptor nicotinic alpha 2 subunit): TEND, TTD, TdgClinicalTrial
- CHRM4 (cholinergic receptor muscarinic 4): inhibitor; GuideToPharmacology, TEND, TTD, TdgClinicalTrial
- CHRM5 (cholinergic receptor muscarinic 5): inhibitor; GuideToPharmacology
- KCNN1 (potassium calcium-activated channel subfamily N member 1): blocker; GuideToPharmacology
- KCNN3 (potassium calcium-activated channel subfamily N member 3): blocker; GuideToPharmacology
- CHRM2 (cholinergic receptor muscarinic 2): inhibitor; GuideToPharmacology
